# ZNF257 (zinc finger protein 257)

Organism: Homo sapiens
Source: ChEA3 tissue library, osteoblast
Content: genes co-expressed with the factor in samples of this tissue

Co-expressed genes (300):
CHAF1A, TSR1, ZNF90, ZNF726, DHODH, CENPL, SLC34A1, FAAP24, ZNF114, HIRIP3, PTPRT, ZSCAN5A, PTAFR, ORC6, AF121897.4, CLSPN, CENPB, DRAXIN, BANF2, PELP1, MAP3K15, CMSS1, SNX8, AC110926.4, TLCD3B,
CD33, CEACAM22P, BDH1, UTP11, GNG4, HMCN2, C19orf47, ELAVL4, NOTCH4, APOBEC3A, AC103563.4, GUCY2GP, CYP11B1, AC013467.1, TAF3, CDK11B, TIFAB, MYH16, WDR43, PALM3, PYHIN1, SPIRE2, MTFMT, ZSWIM9, AC092638.2,
ANP32B, CPN1, SCN2B, CHGB, NSG1, ZNF724, RP11-483E23.2, C22orf46P, RP11-294C11.10, PLEKHA4, OR11L1, RP1-56K13.6, XXBAC-BPG299F13.16, RP11-814E24.1, PCDH11Y, FUT1, NFKBIB, MGC2752, LGALS9C, DNAH3, DUX4L19, TRIM43, ASPHD1, BTNL9, GNL1,
ZAN, RP11-566K19.12, RNFT2, IGHVII-30-43, MYOZ3, CACNA1D, ZNF850, CEACAM1, ACBD7, PABIR3, ROPN1B, PRSS40A, CREB3L3, CTSG, RP11-481L19.3, GPATCH4, LY6L, TRIM26, BCL2L14, FAM74A4, AL354828.2, EIF4E1B, HNRNPA1P40, RP11-216M21.1, MUC4,
HTR3E, NDUFV3, PRPS1L1, CTC-539A10.7, CDC42BPG, STUM, CENPI, RP11-492D6.3, SLC9A4, TAF15, RP11-2I17.1, NECTIN4-AS1, MS4A7, NXF2, AK7, CFAP92, POU2AF1, KLC3, P2RX5-TAX1BP3, RP11-849H4.2, C1orf115, SLC13A2, DNTTIP2, L2HGDH, RRP8,
HBG2, TSBP1, MAST1, ARL5C, GDF11, VSIG1, SVOP, ADGRE3, TMEM145, CUX2, MORN3, KRT76, AC073065.3, LAIR1, DLGAP3, WDFY4, CFAP74, SAG, RP11-578F21.4, C12orf60, XKR4, KLHL33, KCNJ5, INGX, AL691477.1,
FCN1, HAP1, RP11-804M7.1, MAFF, PADI4, CACNG8, CD84, SLC7A15P, RP11-153M7.3, NUDT16, TRAK2, SCN4A, RIMS2, ARHGAP11A, FAM153A, ZNF835, MEFV, CYP4B1, DPM2, DCX, CYP1A2, RP4-701O16.5, SLC11A1, RASAL1, HTR3A,
FOXI2, CTD-2521M24.4, MYT1L, CHRNA7, CTB-134H23.3, RP11-331G2.6, SYP, PRODH2, MRPS5, FGD2, CA11, CCL5, STAP2, CA5A, GNRHR2, MACC1, FBXW4, GUCY2EP, AL353898.1, PGA3, PSMD9, AC011380.8, TMC8, NOP9, CDHR4,
C19orf48P, RP11-809N15.3, HLA-V, TSR2, GSG1L, HP, CHRNB4, ASB3, HRAS, REXO1L1P, AC079355.1, MUC17, TLR12P, KIF1C, ALDH1L1, AC156455.2, SCNN1G, SVOPL, NLRP4, KLB, IZUMO2, GXYLT1, NANOG, TMPRSS3, GPX5,
GOLGA6L2, LOXHD1, RP11-10O17.1, AC073657.1, BCL2L15, CTD-2007F2.1, PUDPP3, RP11-449D8.3, SPATA31D2P, MFAP1, KLK3, ADIPOQ, KSR2, KLK10, MOG, ANP32A, PLA2G4F, SRCIN1, ZNF556, IGSF9, SMPD4P1, PCSK5, MUC2, ZBTB8B, KLHL6,
RTBDN, MROH7, ORC4, ANKRD30A, HAMP, NDUFAF6, CLEC4M, RPS6KA5, CAPN11, ASGR2, GAST, NCKAP1L, CABP1, AC007347.1, MUC3A, GRAP2, CSF2RBP1, MFN2, PSMC3IP, ROCK1P1, RASSF3, CD300LG, AOAH, AC009299.4, SSTR2,
HTN3, ITGAL, RASGRP3, TCEANC2, CIB3, ELOCP33, KRTAP21-4P, RBM22P2, NET1, CCDC157, SLC24A4, RP4-576H24.2, RND2, TGM6, CD300E, USP17L11, PTH2R, ZNF101, CR1, CD22, IK, ARHGAP11B, C1orf210, KRT33A, ADGRV1
